mitochondrial tRNA methylation
Aspergillus nidulans FGSC A4, Gene Ontology annotations

The posttranscriptional addition of methyl groups to specific residues in a mitochondrial tRNA molecule.

Identifier: GO:0070901
Parent terms: is a tRNA methylation; is a mitochondrial tRNA modification
Aspect: biological process
Evidence codes: IBA biological aspect of ancestor; IEA electronic annotation

Genes annotated directly (1):
- trm5 (tRNA (guanine) methyltransferase): involved in, IBA; IEA
